Organism: Homo sapiens
Source: Enrichr library Rummagene kinases
Set type: gene sets mined from supplementary tables of open-access papers
Resource: https://rummagene.com/

Genes (20):
- BDP1 (BDP1 general transcription factor IIIB subunit)
- CCDC125 (coiled-coil domain containing 125)
- CCNB1 (cyclin B1)
- CDK7 (cyclin dependent kinase 7)
- CENPH (centromere protein H)
- GTF2H2 (general transcription factor IIH subunit 2)
- GTF2H2C (GTF2H2 family member C)
- GTF2H2C_2 (GTF2H2 family member C, copy 2)
- KGD4 (alpha-ketoglutarate dehydrogenase subunit 4)
- MARVELD2 (MARVEL domain containing 2)
- NAIP (NLR family apoptosis inhibitory protein)
- OCLN (occludin)
- PIK3R1 (phosphoinositide-3-kinase regulatory subunit 1)
- RAD17 (RAD17 checkpoint clamp loader component)
- SERF1A (small EDRK-rich factor 1A)
- SERF1B (small EDRK-rich factor 1B)
- SLC30A5 (solute carrier family 30 member 5)
- SMN1 (survival of motor neuron 1, telomeric)
- SMN2 (survival of motor neuron 2, centromeric)
- TAF9 (TATA-box binding protein associated factor 9)

Set: PMC5189935-pmed.1002201.s013.xlsx-HR HER2- Deletion-5Q13 2 ERBB2
Study: PMC5189935
